# ZNF664 (zinc finger protein 664)

Organism: Homo sapiens
Source: ChEA3 tissue library, cervix
Content: genes co-expressed with the factor in samples of this tissue

Co-expressed genes (300):
RP11-62J1.3, IKZF4, UBE2E1, PIGCP1, UBQLN1, RP11-797H7.1, FOXO3B, PHC1P1, RP13-685P2.7, TOMM20, DADB-127H9.10, TBX20, PBX2, BAZ1B, NACAD, RP11-240B13.2, RP11-731C17.1, DDI2, MED1, TNPO3, CTC-493P15.2, TMPRSS6, GTF2IP9, HOXB9, LVRN,
MYT1, DHX33, SYCP2L, PRPS1P2, MYO16, RP11-390G14.1, DAMA-236L13.20, AC006987.4, NBPF2P, AC010132.11, PIP5K1A, TMTC2, RP11-927P21.12, NUCKS1, OCLM, WAC, ZNF29P, SNX18P7, WASH4P, COLEC10, RP11-438J1.1, HSFX2, GATA1, CLDN6, CTD-3088G3.4,
DRP2, COX6B1P5, RP11-382D8.3, AURKC, RLIMP2, ANO7, TCF20, C1orf146, COX7A2P1, DUX4, RP11-266L9.6, QSER1, DMRTC1B, TAF5L, B4GALNT1, TNKS2, NOP9, ST8SIA3, RP11-460B17.1, SMARCC1, EIF4HP1, GABRB2, MAP2K4P1, RPEL1, RP11-667M19.5,
SOCS5P4, MARK2P9, DMRTC1, RP11-927P21.6, ATP5MC1P6, RP4-581O6.1, RP11-478C1.8, FABP5P15, RP11-692E14.1, GTF3AP1, MYOCD, AC013410.2, MYL6P2, CHCHD4P3, RAP1AP, COPG2, RP3-406A7.5, MIPEPP1, RP3-407E4.3, COX6CP10, ANP32CP, NUTM2HP, MINDY4, H3P26, AC131056.6,
RCC2, ZSCAN5DP, RP11-504G3.4, ATP5MFP6, ZSWIM5, RP11-512F24.1, ATP1B1P1, MTND4LP9, AC013286.1, HNRNPH1P1, BLMH, SPDYE21, WFDC12, RP4-612C19.2, AC016909.2, AIG1P1, RP11-109M19.4, RPS20P33, AC083862.6, ZCCHC2, SNRPGP3, RP11-624D20.1, PHF5AP1, SERBP1P4, RP11-764I5.1,
LARP1, MORF4L1P1, MYBPH, RAC1P7, RP11-91P24.3, RP11-356O22.4, VEZF1, PHB1P2, AC013410.1, AC005351.1, RP11-302M6.4, CHODL, LL0XNC01-131B10.2, RP11-95J11.1, IGKV1OR2-108, SPRING1, RHBDL3, POTED, GORASP2, CYCSP11, RP11-46A10.6, RPS2P41, IGF2BP3, RP11-427P5.3, SLAIN2,
RP11-57B24.2, RP4-730K3.3, BANF1P1, RP5-1073F15.1, RP4-592A1.2, DPRXP3, RP3-348I23.3, CTC-830E23.1, SELENOV, GID4, RPS15AP10, MRPL35P1, MACIR, RP11-831F12.3, TPM3P1, SEPTIN7P1, ATP6V0CP2, RP11-81B10.2, ALG3P1, RPS3P2, RP4-758J24.4, AC079741.2, MTATP6P24, RP11-662B19.1, BX072566.1,
GGT8P, RP11-157J24.1, RP11-82K18.2, AADACL3, RP11-241J12.1, AVPR2, RCVRN, KRT8P4, AC010878.3, LDHAL6FP, CTD-2339M3.1, ZBTB24, RP11-101O6.2, AC007312.3, CHIAP2, KRT17P7, LSM14A, RP11-457I16.4, RP11-20I20.1, ZSWIM5P1, WDR82, RP11-9M16.3, YPEL5P2, ARR3, RP3-425C14.6,
RPL12P44, WNK1, RP11-95I19.2, OCM, DYRK1A, TBCAP2, ARHGAP35, TMEM72, ANGPTL8, CBX3P5, TEX38, ONECUT2, UBE2CP1, RPRD2, MTCO3P2, AC023271.1, RP11-328C8.2, HDAC1P2, FBXO10, MARK3P3, RP11-378J18.10, ADSS2, MFSD1P1, MTPN, TRAJ30,
PDE1C, RP11-63A23.2, AC069368.3, RGP1, COX5BP2, H1-1, MROH5, AMMECR1LP1, AL121578.7, RANP9, OR7E117P, RP11-268I9.1, COX7CP1, AC005488.11, TTC23L, CAB39P1, AC005033.6, FCF1P7, KDELR2, RP3-497J21.1, SLCO2A1, TNPO1, GOLM2P1, RP11-325E14.5, TRIM74,
H2AZP4, DNAI2, BNIP3P42, RPS6KA3, POGZ, RP11-572M11.2, NUTM1, RP11-12A20.11, YIPF6, RP4-814D15.1, SCML2P1, COQ10BP2, RP11-598P20.3, RP11-524C21.1, RACGAP1, EIF4BP5, HDHD2, RP4-657E11.10, KCNIP3, RP4-800G7.3, AC114812.9, SH3GL1P1, PEG10, FOSL1P1, RP11-629O1.3,
CTD-2228K2.2, RP3-418A9.3, RP11-692M12.5, PHB1P15, CTD-2017C7.3, INSRR, CMTM1, ARL5AP2, PLET1, LRRC38, ISOC1, RP11-255A11.4, RP11-12J10.3, RP11-309L24.6, RIMOC1, RP1-128O3.6, KIF25, RP11-214K3.5, PP2D1, AC024937.4, HSPE1P2, CBLN3, RP11-368P15.2, OR5BH1P, RP11-167P22.4
